myelomonocytic leukemia cell
Homo sapiens, TISSUES (Jensen lab), knowledge channel; confidence from 1 to 5

One of the more common types of acute myelogenous leukemia, characterized by both malignant monocytes and myeloblasts; it usually affects middle aged to older adults.

Identifier: BTO:0002510
Parent terms: is a leukemia cell
Aspect: BrendaTissueOBO

Genes annotated directly: confidence 4, UniProtKB-RC (4):
- CD47 (CD47 molecule)
- EIF3A (eukaryotic translation initiation factor 3 subunit A)
- GCH1 (GTP cyclohydrolase 1)
- MTREX (Mtr4 exosome RNA helicase)
